Gene set: TG(15:0/22:5(7Z,10Z,13Z,16Z,19Z)/22:5(7Z,10Z,13Z,16Z,19Z))
Species: Homo sapiens
Database: Harmonizome dataset HMDB Metabolites of Enzymes
Link: http://www.hmdb.ca/metabolites/HMDB43769
Set type: metabolite
Association: protein-metabolite associations by manual literature curation
Measurement: association by literature curation

Genes (34):
APOA1, APOA4, APOA5, APOB, APOC3, APOE, CD36, CEL, CES1, CETP, CPT1A, CPT1B, CPT2, DGAT1, DGAT2, LIPA, LIPC, LIPE, LIPF, LIPG, LPL, MGLL, MOGAT1, MOGAT2, MOGAT3,
MTTP, P4HB, PLB1, PNLIP, PNLIPRP1, PNLIPRP2, PNPLA3, PNPLA4, SLC27A1
